Compound: methyldopa
Species: Homo sapiens
Database: DSigDB
Evidence: ChEMBL activity

Targets (18):
- APEX1 (apurinic/apyrimidinic endodeoxyribonuclease 1): Potency 7943.3 nM; Potency 1584.9 nM; Potency 1122.0 nM
- FEN1 (flap structure-specific endonuclease 1): Potency 843.7 nM
- EHMT2 (euchromatic histone lysine methyltransferase 2): Potency 1412.5 nM; Potency 446.7 nM; Potency 2511.9 nM
- RECQL (RecQ like helicase): Potency 2238.7 nM; Potency 1412.5 nM; Potency 3548.1 nM
- CYP2D6 (cytochrome P450 family 2 subfamily D member 6 (gene/pseudogene))
- KDM4E (lysine demethylase 4E): Potency 3981.1 nM; Potency 15848.9 nM
- CYP3A4 (cytochrome P450 family 3 subfamily A member 4)
- CYP2C19 (cytochrome P450 family 2 subfamily C member 19)
- MPHOSPH8 (M-phase phosphoprotein 8): Potency 1888.8 nM
- KDM4A (lysine demethylase 4A): Potency 19952.6 nM
- CBX1 (chromobox 1): Potency 1888.8 nM
- CYP2C9 (cytochrome P450 family 2 subfamily C member 9)
- HSD17B10 (hydroxysteroid 17-beta dehydrogenase 10): Potency 125.9 nM
- CYP1A2 (cytochrome P450 family 1 subfamily A member 2)
- BLM (BLM RecQ like helicase): Potency 17782.8 nM
- BAZ2B (bromodomain adjacent to zinc finger domain 2B): Potency 15848.9 nM
- ALDH1A1 (aldehyde dehydrogenase 1 family member A1): Potency 17782.8 nM; Potency 5623.4 nM
- POLB (DNA polymerase beta): Potency 1122.0 nM; Potency 1412.5 nM
